MP:0001802 arrested B cell differentiation
Mus musculus, Enrichr library MGI Mammalian Phenotype 2017

Set type: genes associated with a phenotype

Genes (40):
Flt3, Ighm, Cd74, Spi1, Ebf1, Blnk, Jak1, Lig4, Pik3r1, Pou2f2, Sppl2a, THUMPD3-AS1, Plcg2, Atp11c, Pax5, Cd22, Rag1, Tnfrsf13c, Map3k14, Prkdc, Syk, Il7r, Ikzf1, Pou2af1, Igh-J,
Tnfsf13b, Cd79b, Lyl1, Xrcc6, Kit, Il2rg, Jak3, Dock10, Irf4, Il7, Foxp1, Tcf3, Xrcc5, Vpreb1a, Myb
